# mitotic cytokinesis

Organism: Dictyostelium discoideum
Source: Gene Ontology annotations
Aspect: biological process
Evidence codes: IBA biological aspect of ancestor; IEA electronic annotation; IGI genetic interaction; IMP mutant phenotype; TAS traceable author statement

A cell cycle process that results in the division of the cytoplasm of a cell after mitosis, resulting in the separation of the original cell into two daughter cells.

Genes annotated directly (115):
- napA (component of SCAR regulatory complex): acts upstream of or within, IMP PMID:28889942
- sodC (superoxide dismutase): acts upstream of or within, IMP PMID:12913271; IMP PMID:18768936
- mtaA (XMAP215 family protein): involved in, IMP PMID:10769206
- scrA (hypothetical protein): acts upstream of or within, IMP PMID:17314411; IMP (part of cell-substrate adhesion) PMID:20530573
- rdiA (hypothetical protein): acts upstream of or within, IMP PMID:12198156
- icpA (inner centromere protein, ARK binding region family protein): acts upstream of or within, IMP PMID:16339076
- dscA-2 (discoidin I, A chain): acts upstream of or within, IMP PMID:36165849
- act11 (hypothetical protein): involved in, TAS PMID:15726806
- cenB (hypothetical protein): acts upstream of or within, IMP PMID:19465563
- DDB_G0279649 (Arf GTPase activating protein): acts upstream of or within, IMP PMID:23264736
- gapA (IQGAP-related protein): acts upstream of or within, IMP PMID:9151691 | involved in, IEA
- DDB_G0284167 (RNA recognition motif-containing protein RRM): acts upstream of or within, IMP PMID:41332277
- act1 (hypothetical protein): involved in, TAS PMID:15726806
- dlpB (dynamin like protein): acts upstream of or within, IMP PMID:18809930
- act10 (hypothetical protein): involved in, TAS PMID:15726806
- act5 (hypothetical protein): involved in, TAS PMID:15726806
- vinA (vinculin A): acts upstream of or within, IGI with mhcA PMID:19065153
- DDB_G0276689 (hypothetical protein): involved in, IEA
- racH (Rho GTPase): acts upstream of or within, IMP PMID:17004322 | involved in, IBA; IEA
- talA (hypothetical protein): acts upstream of or within, IMP PMID:15194808; IMP PMID:9230077
- paxB (hypothetical protein): acts upstream of or within, IGI with mhcA PMID:19065153
- psmC1 (26S protease regulatory subunit 4): acts upstream of or within, IMP PMID:7862164
- pakC (PAKA subfamily protein kinase): acts upstream of or within, IMP PMID:15483055 | involved in, IEA
- ino1 (inositol-3-phosphate synthase): acts upstream of or within, IMP PMID:26951199
- mlcE (essential myosin light chain): acts upstream of or within, IMP PMID:1535025
- hspc300 (component of SCAR regulatory complex): acts upstream of or within, IMP PMID:28889942
- DDB_G0278793 (hypothetical protein): acts upstream of or within, IMP PMID:25318674
- DDB_G0274805 (SH3 domain-containing protein): acts upstream of or within, IMP PMID:24463811
- pkbA (AKT family protein kinase): acts upstream of or within, IGI with pten PMID:21169559
- hbx4 (homeodomain containing protein): acts upstream of or within, IMP PMID:21536038
- act2 (hypothetical protein): involved in, TAS PMID:15726806
- kif12 (kinesin family member 12): acts upstream of or within, IMP PMID:22379107
- proA (profilin I): acts upstream of or within, IMP PMID:7954798
- ndrC (NDR family protein kinase): acts upstream of or within, IMP PMID:24986648
- racC (Rho GTPase): acts upstream of or within, IMP PMID:16968699
- DDB_G0275495 (centrosomal protein 91 kDa): acts upstream of or within, IMP PMID:27005924
- act6 (hypothetical protein): involved in, TAS PMID:15726806
- forH (actin binding protein): acts upstream of or within, IGI with forA, forE PMID:30808751
- act12 (hypothetical protein): involved in, TAS PMID:15726806
- cryS (crystal protein): acts upstream of or within, IMP PMID:11112340
- mhkA (Alpha kinase family protein): acts upstream of or within, IMP PMID:15987738 | involved in, IBA
- act16 (hypothetical protein): involved in, TAS PMID:15726806
- cln3 (Batten's disease protein Cln3 family protein): acts upstream of or within, IMP PMID:30251676
- gxcT (C2H2-type zinc finger-containing protein): acts upstream of or within, IMP PMID:24248334
- calA (hypothetical protein): acts upstream of or within, IMP PMID:1493336
- abiA (component of SCAR regulatory complex): acts upstream of or within, IMP PMID:18261908
- ppk1 (poly P kinase): acts upstream of or within, IMP PMID:17940044
- epnA (hypothetical protein): acts upstream of or within, IMP PMID:18827012
- vwkA (Alpha kinase family protein): acts upstream of or within, IMP PMID:15728726
- spkA-2 (ARK family protein kinase): acts upstream of or within, IMP PMID:14593072
- DDB_G0272192 (hypothetical protein): acts upstream of or within, IMP PMID:35756993
- phg2 (ARK family protein kinase): acts upstream of or within, IMP PMID:15194808
- act20 (hypothetical protein): involved in, TAS PMID:15726806
- act14 (hypothetical protein): involved in, TAS PMID:15726806
- cpnA (copine A): acts upstream of or within, IMP PMID:17259548
- act21 (hypothetical protein): involved in, TAS PMID:15726806
- arfA (ADP-ribosylation factor): involved in, IMP PMID:23264736
- enlA (actin binding protein): acts upstream of or within, IGI with ctxA PMID:17050732
- rapA (Ras GTPase): acts upstream of or within, IMP PMID:25298405
- lmpA (lysosomal integral membrane glycoprotein): acts upstream of or within, IGI with proA, proB PMID:10189376
- pirA (component of SCAR regulatory complex): acts upstream of or within, IMP PMID:28889942
- zizB (DOCK family protein): acts upstream of or within, IMP PMID:22366457
- rasG (Ras GTPase): acts upstream of or within, IMP PMID:16822579; IMP PMID:20833893 | involved in, IMP PMID:10725225; IBA
- racE (Rho GTPase): acts upstream of or within, IMP PMID:10588668; IMP PMID:8682867 | involved in, IBA; IEA
- dlpC (dynamin like protein): acts upstream of or within, IMP PMID:18809930
- act13 (hypothetical protein): involved in, TAS PMID:15726806
- dwwA (WW domain-containing protein): acts upstream of or within, IMP PMID:14595117
- mhkB (Alpha kinase family protein): acts upstream of or within, IMP PMID:12532328; IMP PMID:15987738 | involved in, IBA
- eb1 (microtubule-associated protein EB1): acts upstream of or within, IMP PMID:12134070
- pten (3-phosphatidylinositol 3-phosphatase): acts upstream of or within, IMP PMID:19515202; IMP PMID:21169559
- sepA (armadillo repeat-containing protein): acts upstream of or within, IMP PMID:19479821
- piaA (cytosolic regulator of adenylate cyclase): acts upstream of or within, IGI with mhcA PMID:11973364; IGI with pten PMID:21169559; IMP PMID:9514897
- ctxA (actin binding protein): involved in, IGI with enlA PMID:17050732; IGI with ctxB PMID:8752217; IGI with ctxB PMID:9927418; IEA
- cap (cyclase associated protein): acts upstream of or within, IMP PMID:10504325
- rapC (Ras GTPase): involved in, IMP PMID:34413965
- pats1 (ROCO family protein kinase): acts upstream of or within, IMP PMID:12529423
- ctxB (cortexillin II): acts upstream of or within, IGI with ctxA PMID:9927418 | involved in, IGI with ctxA PMID:8752217; IEA
- act9 (hypothetical protein): involved in, TAS PMID:15726806
- cluA (150 kDa protein): acts upstream of or within, IMP PMID:9207087
- act15 (hypothetical protein): involved in, TAS PMID:15726806
- rasD (Ras GTPase): acts upstream of or within, IGI with rasG PMID:10725225 | involved in, IBA
- dscA-1 (discoidin I, A chain): acts upstream of or within, IMP PMID:36165849
- DDB_G0284065 (RapGAP/RanGAP domain-containing protein): acts upstream of or within, IMP PMID:24513283
- chcA (clathrin heavy chain): acts upstream of or within, IMP PMID:11223952; IMP PMID:9238018
- rasB (Ras GTPase): acts upstream of or within, IGI with rasG PMID:10725225; IMP PMID:11606416 | involved in, IBA
- DDB_G0280249 (hypothetical protein): acts upstream of or within, IMP PMID:26298292
- act19 (hypothetical protein): involved in, TAS PMID:15726806
- phdA (PH domain-containing protein): acts upstream of or within, IMP PMID:11352940
- mhkC (Alpha kinase family protein): acts upstream of or within, IMP PMID:12475956; IMP PMID:15987738 | involved in, IBA
- rps6 (40S ribosomal protein S6): acts upstream of or within, IMP PMID:21314671
- proB (profilin II): acts upstream of or within, IMP PMID:7954798
- pakB (PAKA subfamily protein kinase): acts upstream of or within, IMP PMID:15509655 | involved in, IEA
- forE (actin binding protein): acts upstream of or within, IGI with forH, forA PMID:30808751
- ap1b1 (adaptor-related protein complex 1, beta 1 subunit): acts upstream of or within, IMP PMID:22050483
- rac1B (Rho GTPase): acts upstream of or within, IMP PMID:16415044 | involved in, IBA
- rgaA (IQGAP-related protein): acts upstream of or within, IMP PMID:8830653; IMP PMID:9056774 | involved in, IEA
- mlcR (Regulatory myosin light chain): acts upstream of or within, IMP PMID:7806571
- dlpA (dynamin like protein): acts upstream of or within, IMP PMID:18809930
- gmfA (ADF/cofilin-like domain-containing protein): acts upstream of or within, IMP PMID:34855306
- gskA (GSK family protein kinase): acts upstream of or within, IMP PMID:23787121
- mlkA (CAM kinase): acts upstream of or within, IMP PMID:8901579
- sadA (substrate adhesion molecule): acts upstream of or within, IMP PMID:12499361
- pakA (PAKA subfamily protein kinase): acts upstream of or within, IMP PMID:10545500; IMP PMID:21169559
- dnmA (DNA -methyltransferase): acts upstream of or within, IMP PMID:40611661
- act7 (hypothetical protein): involved in, TAS PMID:15726806
- dtfA (cell surface protein DTFA): acts upstream of or within, IMP PMID:9693138
- act4 (hypothetical protein): involved in, TAS PMID:15726806
- lvsA (BEACH domain-containing protein): acts upstream of or within, IMP PMID:10588668
- clc (clathrin light chain): acts upstream of or within, IMP PMID:14617352
- corA (WD-40 repeat-containing protein): acts upstream of or within, IMP PMID:10098934; IGI with mhcA PMID:11973364; IMP PMID:8380174
- sun2 (SUN domain-containing protein 2): acts upstream of or within, IMP PMID:20887559
- forA (actin binding protein): acts upstream of or within, IGI with forH, forE PMID:30808751
- spkA-1 (ARK family protein kinase): acts upstream of or within, IMP PMID:14593072
- mhcA (myosin II heavy chain): involved in, IMP PMID:10588668; IGI with vinA PMID:19065153; IGI with paxB PMID:19065153; IMP PMID:2721503; 1 more
- act8 (hypothetical protein): involved in, TAS PMID:15726806

Genes annotated directly: involved in, IBA (25):
- ak1 (Alpha kinase family protein)
- DDB_G0280437 (Ras GTPase)
- DDB_G0293786 (Ras GTPase)
- mhkD (Alpha kinase family protein)
- rac1A (Rho GTPase)
- rac1C (Rho GTPase)
- racA (Rho GTPase)
- racF1 (Rho GTPase)
- racF2 (Rho GTPase)
- racG (Rho GTPase)
- racL (Rho GTPase)
- racM (Rho GTPase)
- racN (Rho GTPase)
- racO (Rho GTPase)
- racQ (Rho GTPase)
- rasC (Ras GTPase)
- rasS (Ras GTPase)
- rasU (Ras GTPase)
- rasV (Ras GTPase)
- rasW (Ras GTPase)
- rasX (Ras GTPase)
- rasY (Ras GTPase)
- rasZ (Ras GTPase)
- rsmA (small GTPase)
- rsmB (small GTPase)

Further genes annotated to more specific terms (4):
- DAip1 (WD40 repeat-containing protein)
- DDB_G0289033 (growth-arrest-specific protein 2 domain-containing protein)
- dymA (dynamin like protein)
- hd (Huntingtin family protein)

Identifier: GO:0000281
Synonyms: cytokinesis after mitosis
Parent terms: is a cytoskeleton-dependent cytokinesis; is a mitotic cell cycle process
Child terms with annotated genes: mitotic cytokinetic process (10)
